microRNA set: RAP1A
Species: Homo sapiens
Database: miEAA, NPInter mature

microRNAs (78):
- hsa-miR-614
- hsa-miR-4311
- hsa-miR-381-3p
- hsa-miR-515-3p
- hsa-miR-369-3p
- hsa-miR-412-3p
- hsa-miR-195-3p
- hsa-miR-1281
- hsa-miR-10a-3p
- hsa-miR-374a-3p
- hsa-miR-454-3p
- hsa-miR-19b-1-5p
- hsa-miR-19a-3p
- hsa-miR-181a-3p
- hsa-miR-367-3p
- hsa-miR-23a-3p
- hsa-miR-335-3p
- hsa-miR-766-3p
- hsa-miR-518a-3p
- hsa-miR-155-3p
- hsa-miR-300
- hsa-miR-877-3p
- hsa-miR-524-3p
- hsa-miR-181d-5p
- hsa-miR-3123
- hsa-miR-1253
- hsa-miR-4295
- hsa-miR-665
- hsa-miR-519e-3p
- hsa-miR-22-3p
- hsa-miR-92b-3p
- hsa-miR-617
- hsa-miR-25-3p
- hsa-miR-888-3p
- hsa-miR-4263
- hsa-miR-337-3p
- hsa-miR-374b-3p
- hsa-miR-525-3p
- hsa-miR-429
- hsa-miR-511-5p
- hsa-miR-873-5p
- hsa-miR-338-3p
- hsa-miR-520d-3p
- hsa-miR-410-3p
- hsa-miR-508-3p
- hsa-miR-539-5p
- hsa-miR-301a-3p
- hsa-miR-200c-3p
- hsa-miR-3156-5p
- hsa-miR-2278
- hsa-miR-466
- hsa-miR-889-3p
- hsa-miR-137-3p
- hsa-miR-527
- hsa-miR-497-3p
- hsa-miR-130a-3p
- hsa-miR-301b-3p
- hsa-miR-323b-3p
- hsa-miR-181b-5p
- hsa-miR-629-3p
- hsa-miR-3163
- hsa-miR-450b-3p
- hsa-miR-219a-1-3p
- hsa-miR-23c
- hsa-miR-181c-3p
- hsa-miR-32-3p
- hsa-miR-200b-3p
- hsa-miR-363-3p
- hsa-miR-92a-1-5p
- hsa-miR-384
- hsa-miR-1915-3p
- hsa-miR-498-5p
- hsa-miR-550a-3p
- hsa-miR-16-2-3p
- hsa-miR-2114-3p
- hsa-miR-3173-3p
- hsa-miR-130b-3p
- hsa-miR-23b-3p
